Compound: kynurenic acid
Species: Homo sapiens
Database: DSigDB
Evidence: PubChem bioassay activity

Targets (3):
- CBX1 (chromobox 1): Potency 0.0474 uM
- TDP1 (tyrosyl-DNA phosphodiesterase 1): Potency 0.058 uM
- EHMT2 (euchromatic histone lysine methyltransferase 2): Potency 10.0 uM
